microRNA set: LRP4
Species: Homo sapiens
Database: miEAA, miRTarBase mature

microRNAs (3):
hsa-miR-148b-3p hsa-miR-197-3p hsa-miR-26b-5p
